Organism: Mus musculus
Source: Mouse Genome Informatics, Mammalian Phenotype annotations of single-gene genotypes

Genes whose perturbation gives this phenotype (6):
- Atp7a (ATPase, copper transporting, alpha polypeptide): Atp7a<Mo-dp2>/Atp7a<+>
- Bloc1s3 (biogenesis of lysosomal organelles complex-1, subunit 3): Bloc1s3<rp>/Bloc1s3<rp> PMID:7203014
- Liph (lipase H): Liph<tm1Aoki>/Liph<tm1Aoki> PMID:21857648
- Mitf (melanogenesis associated transcription factor): Mitf<Mi-wh>/Mitf<mi-sp>
- Slc24a5 (solute carrier family 24, member 5): Slc24a5<tm1Lex>/Slc24a5<tm1Lex> PMID:18424845
- Zdhhc21 (zinc finger, DHHC domain containing 21): Zdhhc21<dep>/Zdhhc21<dep> PMID:791749

Further genes annotated to more specific terms (9):
Arcn1, Clcn7, Foxn1, Gata3, Lyst, Ostm1, Pah, Pmel, Rhbdf2

Phenotype: abnormal hair shaft melanin granule morphology
any structural anomaly of pigment polymers in the hair shaft
Identifier: MP:0008731
Parent terms: is a abnormal coat/hair pigmentation; is a abnormal hair shaft morphology; is a abnormal melanosome morphology
Child terms with annotated genes: reduced hair shaft melanin granule number (3); abnormal hair shaft melanin granule distribution (4); abnormal hair shaft melanin granule shape (3)
